Organism: Schizosaccharomyces pombe
Source: Gene Ontology annotations
Aspect: biological process
Evidence codes: IBA biological aspect of ancestor

Genes annotated directly (2):
- nup120 (nucleoporin, WD repeat Nup120): involved in, IBA
- nup60 (nucleoporin Nup60): involved in, IBA

GO term: mRNA export from nucleus in response to heat stress
The directed movement of mRNA from the nucleus to the cytoplasm during a heat stimulus, a temperature stimulus above the optimal temperature for the organism; in particular, a process that enables an organism withstand exposure to temperatures that would otherwise lethally impair poly(A)+ mRNA-nucleus export.
Identifier: GO:0031990
Synonyms: mRNA export from cell nucleus during heat stress
Parent terms: is a mRNA export from nucleus; is a cellular response to heat; is a response to nitrogen compound
